# macrophage apoptotic process

Organism: Homo sapiens
Source: Gene Ontology annotations
Aspect: biological process
Evidence codes: IBA biological aspect of ancestor; NAS non-traceable author statement; TAS traceable author statement

Any apoptotic process in a macrophage, a mononuclear phagocyte present in a variety of tissues.

Genes annotated directly (3):
- CTSL (cathepsin L): involved in, NAS PMID:18495127
- IRF3 (interferon regulatory factor 3): involved in, TAS PMID:16846591
- PLEKHO2 (pleckstrin homology domain containing O2): involved in, IBA

Identifier: GO:0071888
Parent terms: is a inflammatory cell apoptotic process; is a myeloid cell apoptotic process; is a leukocyte apoptotic process
